(4S)-4-hydroxy-L-glutamate:2-oxoglutarate transaminase activity
Mus musculus, Gene Ontology annotations

Catalysis of the reaction: (4S)-4-hydroxy-L-glutamate + 2-oxoglutarate = (4R)-4-hydroxy-2-oxoglutarate + L-glutamate.

Identifier: GO:0047578
Synonyms: 4-hydroxyglutamate aminotransferase activity; 4-hydroxyglutamate transaminase activity
Parent terms: is a transaminase activity
Aspect: molecular function
Evidence codes: ISO sequence orthology

Genes annotated directly (1):
- Got2 (glutamatic-oxaloacetic transaminase 2, mitochondrial): enables, ISO (part of trans-4-hydroxy-L-proline catabolic process) PMID:14170323
